Organism: Mus musculus
Source: Gene Ontology annotations
Aspect: biological process
Evidence codes: IBA biological aspect of ancestor; IEA electronic annotation; IMP mutant phenotype

Genes annotated directly (1):
- Kash5 (KASH domain containing 5): involved in, IMP PMID:25892231; IEA; IBA

Further genes annotated to more specific terms (16):
- Spo11 (SPO11 initiator of meiotic double stranded breaks)
- Mei1 (meiotic double-stranded break formation protein 1)
- Ube2b (ubiquitin-conjugating enzyme E2B)
- Mlh1 (mutL homolog 1)
- Rad21l (RAD21-like (S. pombe))
- Terb1
- Nup98 (nucleoporin 98)
- Spdya (speedy/RINGO cell cycle regulator family, member A)
- Terb2
- Nup160 (nucleoporin 160)
- Sun1 (Sad1 and UNC84 domain containing 1)
- Terf1 (telomeric repeat binding factor 1)
- Fbxo47 (F-box protein 47)
- Atm (ataxia telangiectasia mutated)
- Majin (membrane anchored junction protein)
- Cep63 (centrosomal protein 63)

GO term: telomere localization
Any process in which a telomere is transported to, and/or maintained in, a specific location.
Identifier: GO:0034397
Synonyms: telomere localisation
Parent terms: is a chromosome localization
Child terms with annotated genes: telomere tethering at nuclear periphery (9); meiotic telomere clustering (15)
